INITIAL PURSUIT ACCELERATION
Homo sapiens, Enrichr library GWAS Catalog 2025

Set type: genes mapped to variants associated with a trait
Resource: https://www.ebi.ac.uk/gwas

Genes (40):
- SMG7 (SMG7 nonsense mediated mRNA decay factor)
- AGAP5 (ArfGAP with GTPase domain, ankyrin repeat and PH domain 5)
- RHBG (Rh family B glycoprotein)
- CABLES1 (Cdk5 and Abl enzyme substrate 1)
- GYPC (glycophorin C (Gerbich blood group))
- ADGRV1 (adhesion G protein-coupled receptor V1)
- ALCAM (activated leukocyte cell adhesion molecule)
- MEGF10 (multiple EGF like domains 10)
- DNAAF5 (dynein axonemal assembly factor 5)
- TEX29 (testis expressed 29)
- NUP42 (nucleoporin 42)
- TTC7A (tetratricopeptide repeat domain 7A)
- PFAS (phosphoribosylformylglycinamidine synthase)
- CNTNAP2 (contactin associated protein 2)
- POLR1F (RNA polymerase I subunit F)
- LHFPL3 (LHFPL tetraspan subfamily member 3)
- CC2D2A (coiled-coil and C2 domain containing 2A)
- CCNH (cyclin H)
- IL20RB (interleukin 20 receptor subunit beta)
- MAP3K1 (mitogen-activated protein kinase kinase kinase 1)
- IPO8 (importin 8)
- CCL16 (C-C motif chemokine ligand 16)
- ARHGEF19 (Rho guanine nucleotide exchange factor 19)
- EPHA7 (EPH receptor A7)
- PCDH12 (protocadherin 12)
- RASGEF1C (RasGEF domain family member 1C)
- TMEM132D (transmembrane protein 132D)
- SLC39A8 (solute carrier family 39 member 8)
- CBLN4 (cerebellin 4 precursor)
- SPAG16 (sperm associated antigen 16)
- KCNMA1 (potassium calcium-activated channel subfamily M alpha 1)
- MED13 (mediator complex subunit 13)
- TMEM250 (transmembrane protein 250)
- PLCB4 (phospholipase C beta 4)
- ADH1B (alcohol dehydrogenase 1B (class I), beta polypeptide)
- CYB5R3 (cytochrome b5 reductase 3)
- NCKAP5 (NCK associated protein 5)
- FANCL (FA complementation group L)
- NRSN1 (neurensin 1)
- LMO7 (LIM domain 7)
